Organism: Mus musculus
Source: Enrichr library Allen Brain Atlas
Set type: genes expressed above or below the brain average in a brain structure
Resource: http://www.brain-map.org/

Up-regulated or higher (301):
Sh2d6, Exph5, Pou4f2, ZNF773, Vsig10l, Ppef1, Hbegf, Arl9, Pfkfb1, Myo1e, Cdkl1, Hepacam, Ogg1, Cdc7, Cd83, C3ORF58, Acadl, Vsx1, Nid1, Zfp28, Gdpd2, Col1a1, Mmp27, Csf2ra, Ddx51,
Aff4, Psd2, Fam107a, Dnhd1, Kcnj1, Errfi1, Higd1a, Stag2, ZNF449, Hpse, Oas2, Il12a, Gpr63, Mecp2, Cbfb, Sun3, Ankrd44, Ngfr, Lrrc43, Slc6a2, Mapkapk3, Scrt2, Mgat4c, Ttc16, Fam120c,
Fcgrt, Ugt2b5, Metrn, Slc25a43, Slc9a3, Sema3f, Cfap184, Gdf10, Rtkn2, Zbtb44, Lpcat2, Tacr2, Kcnmb2, Plxdc1, Rps20, Plpp4, Col18a1, Rpain, C19ORF38, Tsen15, Fcrl1, Amigo3, Ebf3, Arhgap5, Hnrnpr,
Ttll10, Heatr5a, Glb1, Casq2, Itga8, Plcxd3, Fen1, Xaf1, Irx4, Parp12, Fam47c, Pcsk6, Clpb, Galm, Fgf7, Aida, Tmem86b, Cfl2, Lilrb4a, Itpr3, Nfatc2, Abca1, Icmt, Cpxm2, Lypd6b,
Fam107b, C12ORF29, C1ORF112, Sema7a, Fabp4, B3galnt2, Ggps1, Cygb, Gstcd, Nek3, Ca9, Crygn, C19ORF40, Wdfy2, Fchsd2, Slc6a12, Grid2, Glra3, Klk10, Zfp551, Washc4, Myl2, Atp2a3, Tespa1, Dcaf15,
Magee2, Gng13, Slc18a2, Dtl, C5ORF63, Zfp90, Asgr2, Rps18, Pcp2, PCDHGB3, Mad2l1bp, Atpsckmt, Calcb, Timp4, Rac3, Col1a2, Mmp24, Zic3, Nipal1, Slc22a4, Fam3b, Slc6a20b, Amigo2, Kctd19, Cad,
Smad9, Peds1, Stk17b, Bnc2, Drc11, Ifna4, Maoa, Wdr54, Usp6nl, Cyb5r2, Dhx35, Cubn, Paqr6, Mcam, Slc4a4, Gpc5, Chn2, Wdpcp, Clec11a, Catsperg2, Pdcl2, Pax5, Nek2, Spats1, Pbk,
Haus6, Prr16, Slc47a1, Pcdhgc4, En1, Ugt2a2, Cep76, Rhoh, Dkk1, Chd7, Iqcf5, Mrc2, Ankrd53, Clcnkb, RPS4Y1, Tnc, Ccl28, Stk24, LOC730159, Gjd3, Stbd1, Rps6ka1, Ccdc17, Slc6a4, Kitl,
Crygb, Mmp21, Cited1, Mageb5, Neurod4, Ppl, Nhej1, Tuft1, Lrriq4, Cd151, Klhdc7a, Kcnk5, Efna2, Styxl2, Pard3b, Pth, Spag11b, Acsbg1, Rpgrip1l, Ncam1, C11ORF74, Ptprc, Prkaa1, Neurod1, Tmem117,
Or8i2, Asb4, C3ar1, Nsun4, Ephb1, Wbp2nl, Hmgcll1, Gabrq, Mmp10, Cip2a, Apoh, Cecr2, Prdm16, Prkg1, Mab21l1, Rras, Cyth3, Ap1s2, Mybpc3, Appl2, Or51d1, Palld, Wnt6, Zcchc4, Cyth4,
Ppil4, Phtf1, ZNF688, Upk3a, Batf3, B3gnt5, Or4b1, Rimklb, Adgrg6, Pign, Krt39, Gpr149, S100a13, Ntn1, Slc29a2, Itih2, Lhx1, Ptprm, Krt14, Slc26a11, Rpe65, Ptch1, C8g, Shroom4, Polg2,
Ninl, Pgm1, Exd1, Btnl9, Zfp219, Csf3r, Phf8, Ripor3, En2, Drd5, Pnck, Gja5, Rgs9bp, Usp18, LOC100507656, Prkag3, Prss57, Rwdd2a, Tjp2, Cbln3, Lims1, Coxfa4l2, Me1, Pxk, Rab9b,
Klhl1

Down-regulated or lower (300):
Plac8, Rfc3, Enox1, Hes1, Wdr86, Mpzl3, Xirp2, Angel2, Il6ra, Lypd3, Unc45a, Fgd2, Lgals12, Socs3, Larp1, Thumpd1, LOC100130301, Vps16, Gng7, C1qtnf7, Zfp579, Bend3, Slc4a1, Cd226, Ascc2,
Acmsd, Hao2, Sim1, Mettl14, Maco1, Nectin2, Nck2, Cinp, Traf5, Hdgfl2, Azin1, Fzd2, Npbwr1, Galc, Sh3rf3, UGT1A3, Bcl2l2, Cetn3, Homer2, Fgl1, Ubxn6, C12ORF10, Mical2, Slpi, Zdhhc4,
Neurl2, Mkln1, Dmbt1, Mkrn1, Foxg1, Spata13, Evi2b, Tomm6, Tmem209, Clca2, Lrrc55, Sult1c2, Alkbh8, Ptk2b, Paics, Ift56, Ttl, Eaf2, Cfap68, Grhl1, Tgm6, Fbxl6, Entpd5, Htr3a, Arid5a,
Coq8b, Ssh2, Htr2b, Ppp1ca, Csrnp2, Ybx1, Nlrp5, Pnpla2, Rnf121, Tmem196, Kprp, Tram2, Lmbrd1, Exoc7, Dscam, Ptgs2, Ipo13, Tmem120b, Neurl4, Olfml1, Utp25, Prkab1, Slc35b3, Zxdc, Phf21b,
Sltm, Srbd1, Tll2, Thrb, Hsd17b14, Deptor, Adgrg4, Myl6b, Spryd4, Pag1, Gabra4, Ilkap, Evc, Vma22, Tyrp1, Poc1a, Acap2, Yap1, Get4, Map3k11, Lair1, Pnliprp2, Cpa5, Gask1a, Tapbpl,
Abl2, Pecr, Prpf40b, Tspan33, Lypd4, Cnot8, Krtcap2, Sav1, Acvr1c, Bcl2l12, Eif2s1, Peli1, Zfp3, Sec16a, Itgam, Cnmd, Hyal3, Eps8l1, Tbck, Ifi204, Fhl5, Txndc11, Dpm3, Trim11, Lmo7,
Grb7, Tox3, Kmt5c, Carm1, C19ORF57, Ascl2, Ilf2, Ankrd34a, Socs6, Ube2o, Osbpl3, Comt, Apcs, Sfxn2, B3galnt1, Noc2l, Casp8ap2, Timm22, Rbm45, Atp11b, Fcgr2b, Pate2, Lin9, Pdc, Sgip1,
Il34, Mtx2, Marco, CYP3A5, REG1A, Hivep3, Fars2, Pkd1l2, Lancl2, Aldh3b1, Egr4, Pex11a, Top3b, Adi1, Col19a1, Sft2d2, Slc26a2, Pkn2, Tarm1, Stxbp2, Cnot1, Gpatch8, Mpg, Smtnl2, Cdca7,
Rgs4, T, Abhd5, Myl12b, Bhlha15, Hbs1l, Il18bp, Vkorc1, Or8d4, Arl15, Thpo, Sec63, Rfx3, Nin, OR4C45, Zdhhc5, Cfap52, Vps4a, Vps54, Col4a4, Fance, Abhd12b, LOC102288414, Arhgap25, Mrps23,
Prkca, Galnt4, Alpk3, C2ORF88, Matn2, Crym, Dlgap5, Krt84, Hsd3b7, Mb, Bbs7, Adamts6, C19ORF43, Tgfb3, Rtn4rl1, Actn4, C9ORF131, Ccs, Obscn, Bcorl1, Gemin5, Tyrobp, Mark4, Ptrh2, Mios,
Atg9b, Pard3, Txn2, Smpd4, Eefsec, Cadm2, Entrep1, Gpr61, Ccnj, Plpp2, Prr12, Arf3, Klhl21, Prrx1, Mrps31, Osgin1, Cmpk1, Nmt2, C10ORF62, Tsen34, Gtf3c5, Scn11a, Shmt1, Mtmr6, Exoc5,
Fam53a, Nfatc1, Rc3h1, Fras1, Slc25a32, Haus1, C19ORF47, Fjx1, Fcf1, Tipin, Ccnh, Gtf2h1, Fxyd1, Rad54l, ISY1-RAB43, Surf6, Cnot6l, Cwc22, Wdr74, Heatr1, Dhx30, Slf1, C1ORF85, Lat2, Gp6

Set: dorsolateral (non-cerebellar) part of isA
